# structural constituent of postsynaptic intermediate filament cytoskeleton

Organism: Rattus norvegicus
Source: Gene Ontology annotations
Aspect: molecular function
Evidence codes: IBA biological aspect of ancestor; IEA electronic annotation; ISO sequence orthology

The action of a molecule that contributes to the structural integrity of a postsynaptic intermediate filament cytoskeleton.

Genes annotated directly (3):
- Ina (internexin neuronal intermediate filament protein, alpha): enables, IBA; ISO
- Nefh (neurofilament heavy chain): enables, IBA; ISO
- Nefl (neurofilament light chain): enables, IBA; IEA; ISO

Identifier: GO:0099184
Parent terms: is a structural constituent of cytoskeleton; is a structural constituent of postsynapse
